CHMP4B (Homo sapiens): relations recorded in curated interaction databases

CHMP4B interacts with ABCD3 (BioGRID) [PMID 31586073]; ABCG2 (BioGRID) [PMID 31586073]; ABLIM1 (BioGRID) [PMID 31586073]; ACACA (BioGRID) [PMID 31586073]; ACSL3 (BioGRID) [PMID 31586073]; ACSL4 (BioGRID) [PMID 31586073]; ACTB (IntAct/BioGRID) [PMID 26496610]; ACTC1 (BioGRID) [PMID 31586073]; ACTN1 (BioGRID) [PMID 31586073]; ACTN2 (BioGRID) [PMID 31586073]; ACTN3 (BioGRID) [PMID 31586073]; ACTN4 (BioGRID) [PMID 31586073]; ACTR3 (BioGRID) [PMID 31586073]; ADAR (BioGRID) [PMID 31586073]; AFAP1 (BioGRID) [PMID 31586073]; AGPS (BioGRID) [PMID 31586073]; AHCTF1 (BioGRID) [PMID 31586073]; AHCY (IntAct) [PMID 28877994]; AHNAK (BioGRID) [PMID 31586073]; AHNAK2 (BioGRID) [PMID 31586073]; AIM2 (IntAct/BioGRID) [PMID 25665578]; AKAP11 (BioGRID) [PMID 31586073]; ALDH18A1 (BioGRID) [PMID 31586073]; ALPP (BioGRID) [PMID 31586073]; ALYREF (BioGRID) [PMID 31586073].
CHMP4B interacts with AMPD2 (BioGRID) [PMID 31586073]; ANAPC5 (BioGRID) [PMID 31586073]; ANLN (BioGRID) [PMID 31586073]; ANXA2 (BioGRID) [PMID 31586073]; APP (BioGRID) [PMID 31586073]; ARF1 (BioGRID) [PMID 31586073]; ARF4 (BioGRID) [PMID 31586073]; ARF5 (BioGRID) [PMID 31586073]; ARGLU1 (BioGRID) [PMID 31586073]; ARHGAP21 (BioGRID) [PMID 31586073]; ARHGEF17 (BioGRID) [PMID 31586073]; ARL6IP4 (BioGRID) [PMID 31586073]; ARPC3 (BioGRID) [PMID 31586073]; ARPC5L (BioGRID) [PMID 31586073]; ATF1 (BioGRID) [PMID 31586073]; ATP5F1A (BioGRID) [PMID 31586073]; ATP5F1B (BioGRID) [PMID 31586073]; ATP5PO (BioGRID) [PMID 31586073]; ATP6V0A1 (IntAct/BioGRID) [PMID 26496610]; ATP6V0D1 (IntAct/BioGRID) [PMID 26496610]; ATP6V1A (IntAct/BioGRID) [PMID 21674799, 26496610]; ATP6V1B1 (BioGRID) [PMID 21674799]; ATP6V1B2 (IntAct/BioGRID) [PMID 26496610]; ATP6V1E1 (IntAct/BioGRID) [PMID 26496610]; ATRX (BioGRID) [PMID 31586073].
CHMP4B interacts with BAG2 (BioGRID) [PMID 31586073]; BANF1 (BioGRID) [PMID 31586073]; BASP1 (BioGRID) [PMID 31586073]; BCLAF1 (BioGRID) [PMID 31586073]; BIN1 (BioGRID) [PMID 28806752]; BIRC3 (BioGRID) [PMID 30948266]; BMI1 (IntAct/BioGRID) [PMID 34316702]; BMS1 (BioGRID) [PMID 31586073]; BRCA2 (BioGRID) [PMID 27433848]; BRD9 (BioGRID) [PMID 31586073]; BRIX1 (BioGRID) [PMID 31586073]; BROX (IntAct/DIP/BioGRID) [PMID 19403673, 22484091]; BST2 (IntAct/BioGRID) [PMID 26496610, 31586073]; C1orf52 (IntAct/BioGRID) [PMID 26496610]; C5orf34 (BioGRID) [PMID 31586073]; CALM1 (BioGRID) [PMID 31586073]; CALM2 (BioGRID) [PMID 31586073]; CALM3 (BioGRID) [PMID 31586073]; CAND1 (BioGRID) [PMID 31586073]; CANX (IntAct/BioGRID) [PMID 26496610]; CAPN7 (IntAct/BioGRID) [PMID 26496610]; CAPRIN1 (BioGRID) [PMID 31586073]; CAPZA1 (BioGRID) [PMID 31586073]; CAPZA2 (IntAct/BioGRID) [PMID 26496610, 31586073]; CAV1 (BioGRID) [PMID 31586073].
CHMP4B interacts with CBX1 (BioGRID) [PMID 35271311]; CC2D1A (IntAct/BioGRID) [PMID 16730941, 26496610, 31586073, 35271311]; CC2D1B (IntAct/BioGRID) [PMID 26496610, 31586073, 35271311]; CCDC6 (BioGRID) [PMID 35384245]; CCT2 (BioGRID) [PMID 31586073]; CD109 (BioGRID) [PMID 31586073]; CD2AP (BioGRID) [PMID 31586073]; CD44 (BioGRID) [PMID 31586073]; CD55 (BioGRID) [PMID 31586073]; CD59 (BioGRID) [PMID 31586073]; CDC42 (BioGRID) [PMID 31586073]; CDC73 (BioGRID) [PMID 31586073]; CDCA8 (BioGRID) [PMID 31586073]; CDH1 (BioGRID) [PMID 25468996]; CDK5RAP2 (IntAct/BioGRID) [PMID 26496610, 35709258]; CENPV (BioGRID) [PMID 31586073]; CEP135 (IntAct) [PMID 35709258]; CEP152 (IntAct) [PMID 35709258]; CEP170 (BioGRID) [PMID 31586073]; CEP55 (BioGRID) [PMID 31586073]; CFL1 (BioGRID) [PMID 31586073]; CFL2 (BioGRID) [PMID 31586073]; CFTR (IntAct) [PMID 36012204]; CGAS (BioGRID) [PMID 30471916]; CHCHD3 (BioGRID) [PMID 31586073].
CHMP4B interacts with CHD1 (BioGRID) [PMID 31586073]; CHD3 (IntAct) [PMID 16730941]; CHERP (BioGRID) [PMID 31586073]; CHMP1A (IntAct/BioGRID) [PMID 26496610, 35831314]; CHMP1B (IntAct/BioGRID) [PMID 16730941, 26344197, 26496610, 31586073]; CHMP2A (IntAct/BioGRID) [PMID 23051622, 26040713, 26496610, 35831314]; CHMP2B (IntAct/BioGRID) [PMID 23051622, 26344197, 26496610, 35831314]; CHMP3 (BIND/IntAct/BioGRID/HPRD) [PMID 14505570, 16730941, 23051622, 26344197, 26496610, 35831314]; CHMP4A (IntAct/BioGRID) [PMID 16730941, 32296183, 35831314]; CHMP4C (BIND/IntAct/BioGRID) [PMID 14505570, 16730941, 31586073, 33961781]; CHMP5 (IntAct/BioGRID/HPRD) [PMID 16730941, 26344197, 26496610, 35831314]; CHMP6 (IntAct/BioGRID) [PMID 14505570, 15511219, 16730941, 33961781]; CHMP7 (IntAct) [PMID 16856878]; CIR1 (BioGRID) [PMID 31586073]; CIT (BioGRID) [PMID 31586073]; CKAP5 (BioGRID) [PMID 31586073]; CLTA (BioGRID) [PMID 35271311]; CLTB (BioGRID) [PMID 35271311]; CLTC (IntAct/BioGRID) [PMID 26496610, 31586073]; CLTCL1 (BioGRID) [PMID 31586073]; CNP (BioGRID) [PMID 31586073]; COBL (BioGRID) [PMID 31586073]; COL1A2 (BioGRID) [PMID 31586073]; COL5A1 (BioGRID) [PMID 31586073]; COL5A2 (BioGRID) [PMID 31586073].
CHMP4B interacts with COMT (BioGRID) [PMID 31586073]; COPA (BioGRID) [PMID 31586073]; COPG2 (BioGRID) [PMID 31586073]; COQ2 (IntAct/BioGRID) [PMID 29128334]; CORO1B (BioGRID) [PMID 31586073]; CORO1C (BioGRID) [PMID 31586073]; CORO6 (BioGRID) [PMID 31586073]; COX15 (IntAct/BioGRID) [PMID 29128334]; CPS1 (BioGRID) [PMID 31586073]; CPSF7 (BioGRID) [PMID 31586073]; CRKL (BioGRID) [PMID 31586073]; CSAD (BioGRID) [PMID 31586073]; CSNK1A1 (BioGRID) [PMID 31586073]; CSNK1A1L (BioGRID) [PMID 31586073]; CSNK2B (BioGRID) [PMID 31586073]; CTCF (IntAct/BioGRID) [PMID 26496610]; CTDP1 (BioGRID) [PMID 31586073]; CTNNB1 (BioGRID) [PMID 31586073]; CTSA (BioGRID) [PMID 31586073]; CTTN (IntAct/BioGRID) [PMID 28877994, 31586073]; CYB5R3 (BioGRID) [PMID 31586073]; DAXX (IntAct/BioGRID) [PMID 26496610]; DBN1 (IntAct/BioGRID) [PMID 26496610, 31586073]; DCTPP1 (IntAct/BioGRID) [PMID 26496610]; DDB1 (BioGRID) [PMID 31586073].
CHMP4B interacts with DDRGK1 (BioGRID) [PMID 32160526]; DDX17 (BioGRID) [PMID 31586073]; DDX21 (BioGRID) [PMID 31586073]; DDX41 (BioGRID) [PMID 31586073]; DDX46 (BioGRID) [PMID 31586073]; DDX47 (BioGRID) [PMID 31586073]; DDX5 (BioGRID) [PMID 31586073]; DDX50 (BioGRID) [PMID 31586073]; DES (BioGRID) [PMID 31586073]; DHX15 (BioGRID) [PMID 31586073]; DHX30 (BioGRID) [PMID 31586073]; DHX9 (BioGRID) [PMID 31586073]; DKC1 (BioGRID) [PMID 31586073]; DLST (IntAct/BioGRID) [PMID 29128334]; DNAAF5 (IntAct/BioGRID) [PMID 26496610]; DNAJA2 (BioGRID) [PMID 31586073]; DNAJC10 (BioGRID) [PMID 31586073]; DPF2 (BioGRID) [PMID 28533407]; DSG2 (BioGRID) [PMID 31586073]; DSP (BioGRID) [PMID 31586073]; DYNLL1 (BioGRID) [PMID 31586073]; EBNA1BP2 (BioGRID) [PMID 31586073]; EEF1G (IntAct/BioGRID) [PMID 26496610, 31586073]; EFCAB13 (BioGRID) [PMID 31586073]; EFTUD2 (BioGRID) [PMID 31586073].
CHMP4B interacts with EIF2AK2 (IntAct/BioGRID) [PMID 26496610]; EIF2S2 (BioGRID) [PMID 35831314]; EIF3E (BioGRID) [PMID 31586073]; EIF4A1 (BioGRID) [PMID 31586073]; EIF6 (BioGRID) [PMID 26344197, 31586073]; ELAVL1 (BioGRID) [PMID 31586073]; ELOC (IntAct/BioGRID) [PMID 26496610, 31586073]; EPPK1 (BioGRID) [PMID 31586073]; EPRS1 (BioGRID) [PMID 31586073]; ERBIN (BioGRID) [PMID 31586073]; ESR1 (IntAct/BioGRID) [PMID 31527615]; ESYT1 (BioGRID) [PMID 31586073]; ETFA (BioGRID) [PMID 31586073]; EVI5 (IntAct/BioGRID) [PMID 26496610]; EXOSC2 (BioGRID) [PMID 31586073]; EXOSC9 (IntAct/BioGRID/HPRD) [PMID 16730941]; EZH2 (BioGRID) [PMID 36517590]; EZR (BioGRID) [PMID 31586073]; FAM161B (BioGRID) [PMID 31586073]; FAM83B (BioGRID) [PMID 31586073]; FAM83H (BioGRID) [PMID 31586073]; FANCI (BioGRID) [PMID 35831314]; FAR1 (BioGRID) [PMID 31586073]; FARP1 (BioGRID) [PMID 31586073]; FARSA (BioGRID) [PMID 31586073].
CHMP4B interacts with FASN (BioGRID) [PMID 31586073]; FBL (BioGRID) [PMID 31586073]; FBLL1 (BioGRID) [PMID 31586073]; FBXO5 (IntAct/BioGRID) [PMID 26496610]; FGFR4 (IntAct/BioGRID) [PMID 35384245]; FLII (BioGRID) [PMID 31586073]; FLNA (IntAct/BioGRID) [PMID 26496610, 31586073]; FLNB (BioGRID) [PMID 31586073]; FLNC (BioGRID) [PMID 31586073]; FLOT1 (IntAct/BioGRID) [PMID 26496610, 31586073]; FLOT2 (IntAct/BioGRID) [PMID 26496610, 31586073]; FN3KRP (BioGRID) [PMID 31586073]; FOLR1 (BioGRID) [PMID 31586073]; FOXA1 (BioGRID) [PMID 30572598]; FUS (BioGRID) [PMID 31586073]; FXR2 (BioGRID) [PMID 31586073]; FYN (BioGRID) [PMID 31586073]; G3BP1 (BioGRID) [PMID 31586073]; G3BP2 (BioGRID) [PMID 31586073]; GART (BioGRID) [PMID 31586073]; GCGR (BioGRID) [PMID 31586073]; GCN1 (BioGRID) [PMID 31586073]; GEM (IntAct/BioGRID) [PMID 30833792]; GFAP (BioGRID) [PMID 31586073]; GFPT1 (BioGRID) [PMID 31586073].
CHMP4B interacts with GLB1 (BioGRID) [PMID 31586073]; GNAI1 (BioGRID) [PMID 31586073]; GNAI2 (BioGRID) [PMID 31586073]; GNAI3 (BioGRID) [PMID 31586073]; GNAL (BioGRID) [PMID 31586073]; GNAO1 (BioGRID) [PMID 31586073]; GNAS (BioGRID) [PMID 31586073]; GNAT3 (BioGRID) [PMID 31586073]; GNB1 (BioGRID) [PMID 31586073]; GNB2 (BioGRID) [PMID 31586073]; GNB3 (BioGRID) [PMID 31586073]; GNB4 (BioGRID) [PMID 31586073]; GNG12 (BioGRID) [PMID 31586073]; GOLGB1 (BioGRID) [PMID 31586073]; GOLT1B (IntAct/BioGRID) [PMID 26496610]; GPRC5A (BioGRID) [PMID 31586073]; GRWD1 (BioGRID) [PMID 31586073]; GSN (BioGRID) [PMID 31586073]; GTF2I (BioGRID) [PMID 31586073]; GTPBP4 (BioGRID) [PMID 31586073]; H1-10 (BioGRID) [PMID 31586073]; H1-3 (BioGRID) [PMID 31586073]; H1-4 (BioGRID) [PMID 31586073]; H1-5 (BioGRID) [PMID 31586073]; H1-6 (BioGRID) [PMID 31586073].
CHMP4B interacts with H2AC11 (BioGRID) [PMID 31586073]; H2AC13 (BioGRID) [PMID 31586073]; H2AC15 (BioGRID) [PMID 31586073]; H2AC16 (BioGRID) [PMID 31586073]; H2AC17 (BioGRID) [PMID 31586073]; H2AC21 (BioGRID) [PMID 31586073]; H2AZ1 (BioGRID) [PMID 31586073]; H2BC1 (BioGRID) [PMID 31586073]; H2BC10 (IntAct/BioGRID) [PMID 25281560]; H2BC11 (BioGRID) [PMID 31586073]; H2BC4 (IntAct/BioGRID) [PMID 25281560]; H2BC6 (IntAct/BioGRID) [PMID 25281560]; H2BC7 (IntAct/BioGRID) [PMID 25281560]; H2BC8 (IntAct/BioGRID) [PMID 25281560]; H3-5 (BioGRID) [PMID 31586073]; H4C1 (BioGRID) [PMID 31586073]; H4C11 (BioGRID) [PMID 31586073]; H4C12 (BioGRID) [PMID 31586073]; H4C13 (BioGRID) [PMID 31586073]; H4C14 (BioGRID) [PMID 31586073]; H4C15 (BioGRID) [PMID 31586073]; H4C16 (BioGRID) [PMID 31586073]; H4C2 (BioGRID) [PMID 31586073]; H4C3 (BioGRID) [PMID 31586073]; H4C4 (BioGRID) [PMID 31586073].
CHMP4B interacts with H4C5 (BioGRID) [PMID 31586073]; H4C6 (BioGRID) [PMID 31586073]; H4C7 (BioGRID) [PMID 31586073]; H4C8 (BioGRID) [PMID 31586073]; H4C9 (BioGRID) [PMID 31586073]; HADHA (BioGRID) [PMID 31586073]; HADHB (BioGRID) [PMID 31586073]; HDLBP (BioGRID) [PMID 36244648]; HERC2 (IntAct/BioGRID) [PMID 26496610]; HIPK2 (IntAct/BioGRID/HPRD) [PMID 16730941]; HMGA1 (BioGRID) [PMID 31586073]; HNRNPA0 (BioGRID) [PMID 31586073]; HNRNPA1 (BioGRID) [PMID 31586073]; HNRNPA1L2 (BioGRID) [PMID 31586073]; HNRNPA2B1 (BioGRID) [PMID 31586073]; HNRNPA3 (BioGRID) [PMID 31586073]; HNRNPC (BioGRID) [PMID 31586073]; HNRNPCL2 (BioGRID) [PMID 31586073]; HNRNPF (BioGRID) [PMID 31586073]; HNRNPH1 (BioGRID) [PMID 26760575]; HNRNPH2 (BioGRID) [PMID 31586073]; HNRNPK (BioGRID) [PMID 31586073]; HNRNPL (BioGRID) [PMID 31586073]; HNRNPM (BioGRID) [PMID 31586073]; HNRNPR (BioGRID) [PMID 31586073].
CHMP4B interacts with HNRNPU (BioGRID) [PMID 31586073]; HNRNPUL1 (BioGRID) [PMID 31586073]; HOXA3 (BioGRID) [PMID 31586073]; HRNR (BioGRID) [PMID 31586073]; HSD17B10 (BioGRID) [PMID 31586073]; HSP90AB1 (BioGRID) [PMID 31586073]; HSP90AB2P (BioGRID) [PMID 31586073]; HSP90AB3P (BioGRID) [PMID 31586073]; HSPA1A (BioGRID) [PMID 32687490]; HSPA1B (BioGRID) [PMID 32687490]; HSPA7 (BioGRID) [PMID 31586073, 32687490]; HSPA8 (BioGRID) [PMID 32687490]; HSPB1 (BioGRID) [PMID 31586073]; HSPD1 (BioGRID) [PMID 31586073]; HTT (IntAct) [PMID 17500595, 32814053]; IFITM1 (BioGRID) [PMID 34709727]; IGF2R (IntAct/BioGRID) [PMID 26496610]; IGSF10 (BioGRID) [PMID 31586073]; IL1B (BioGRID) [PMID 32597834]; ILF2 (BioGRID) [PMID 31586073]; ILF3 (BioGRID) [PMID 31586073]; ILK (BioGRID) [PMID 31586073]; IMMT (BioGRID) [PMID 31586073]; IMPDH2 (BioGRID) [PMID 26344197]; INA (BioGRID) [PMID 31586073].
CHMP4B interacts with INCENP (BioGRID) [PMID 31586073]; IPO5 (BioGRID) [PMID 31586073]; IPO7 (BioGRID) [PMID 31586073]; IQGAP1 (BioGRID) [PMID 31586073]; IRF2 (IntAct/BioGRID) [PMID 30833792]; IST1 (IntAct/BioGRID) [PMID 26496610]; ITGA4 (BioGRID) [PMID 22623428]; ITPR1 (BioGRID) [PMID 31586073]; ITPR3 (BioGRID) [PMID 31586073]; ITPRID2 (BioGRID) [PMID 31586073]; JAK1 (BioGRID) [PMID 31586073]; JUP (BioGRID) [PMID 31586073]; KDM3B (IntAct/BioGRID) [PMID 26496610]; KHSRP (BioGRID) [PMID 31586073]; KIAA1671 (BioGRID) [PMID 31586073]; KIDINS220 (BioGRID) [PMID 31586073]; KIF14 (BioGRID) [PMID 31586073]; KIF18A (BioGRID) [PMID 31586073]; KIF23 (BioGRID) [PMID 31586073]; KIFC3 (BioGRID) [PMID 31586073]; KPNA2 (BioGRID) [PMID 31586073]; KPNA6 (IntAct/BioGRID) [PMID 26496610]; KPNB1 (BioGRID) [PMID 31586073]; LCK (BioGRID) [PMID 31586073]; LGALS1 (BioGRID) [PMID 31586073].
CHMP4B interacts with LIMA1 (BioGRID) [PMID 31586073]; LIMD2 (BioGRID) [PMID 31586073]; LMNA (IntAct/BioGRID) [PMID 29568061, 31586073]; LMNB1 (BioGRID) [PMID 31586073]; LMO7 (BioGRID) [PMID 31586073]; LONP1 (BioGRID) [PMID 31586073]; LRPPRC (BioGRID) [PMID 31586073]; LRRC73 (BioGRID) [PMID 31586073]; LUC7L3 (BioGRID) [PMID 31586073]; LUZP1 (BioGRID) [PMID 31586073]; LYAR (BioGRID) [PMID 31586073]; MACROH2A1 (BioGRID) [PMID 31586073]; MACROH2A2 (BioGRID) [PMID 31586073]; MAEA (BioGRID) [PMID 31586073]; MAP7 (BioGRID) [PMID 31586073]; MAP7D1 (BioGRID) [PMID 31586073]; MAPKAPK2 (BioGRID) [PMID 31586073]; MAPT (IntAct) [PMID 35063084]; MARS1 (BioGRID) [PMID 31586073]; MATR3 (BioGRID) [PMID 31586073]; MCM3 (BioGRID) [PMID 31586073]; MCM5 (BioGRID) [PMID 31586073]; MECP2 (IntAct/BioGRID) [PMID 26496610]; MED19 (BioGRID) [PMID 31586073]; METRNL (IntAct/BioGRID) [PMID 26496610].
CHMP4B interacts with MIF (BioGRID) [PMID 31586073]; MISP (BioGRID) [PMID 31586073]; MITD1 (IntAct/BioGRID) [PMID 26496610]; MKI67 (BioGRID) [PMID 31586073]; MLIP (BioGRID) [PMID 31586073]; MPRIP (BioGRID) [PMID 31586073]; MRPL14 (BioGRID) [PMID 31586073]; MRPL45 (BioGRID) [PMID 31586073]; MSLNL (BioGRID) [PMID 31586073]; MSRB3 (BioGRID) [PMID 31586073]; MTX2 (BioGRID) [PMID 31586073]; MVB12A (IntAct/BioGRID) [PMID 26496610]; MVP (BioGRID) [PMID 22939629, 31586073]; MYADM (BioGRID) [PMID 31586073]; MYBBP1A (BioGRID) [PMID 31586073]; MYC (BioGRID) [PMID 35013218]; MYCBP2 (BioGRID) [PMID 31586073]; MYH10 (BioGRID) [PMID 31586073]; MYH11 (BioGRID) [PMID 31586073]; MYH14 (BioGRID) [PMID 31586073]; MYH9 (BioGRID) [PMID 31586073]; MYL12B (BioGRID) [PMID 31586073]; MYL6 (BioGRID) [PMID 31586073]; MYL6B (BioGRID) [PMID 31586073]; MYL9 (BioGRID) [PMID 31586073].
CHMP4B interacts with MYO19 (IntAct/BioGRID) [PMID 26496610]; MYO1B (BioGRID) [PMID 31586073]; MYO1C (BioGRID) [PMID 31586073]; MYO1E (BioGRID) [PMID 31586073]; MYO1F (BioGRID) [PMID 31586073]; NAA40 (BioGRID) [PMID 33916271]; NANOS3 (BioGRID) [PMID 31586073]; NAP1L1 (BioGRID) [PMID 31586073]; NAP1L4 (BioGRID) [PMID 31586073]; NAPA (IntAct/BioGRID) [PMID 28877994, 30833792]; NAPG (IntAct) [PMID 28877994]; NAT10 (BioGRID) [PMID 31586073]; NAXE (BioGRID) [PMID 31586073]; NBEAL1 (IntAct/BioGRID) [PMID 26496610]; NCL (BioGRID) [PMID 31586073]; NECTIN3 (IntAct/BioGRID) [PMID 26496610]; NEFL (BioGRID) [PMID 31586073]; NEXN (BioGRID) [PMID 31586073]; NF2 (BioGRID) [PMID 26549023]; NIP7 (BioGRID) [PMID 31586073]; NLE1 (IntAct/BioGRID) [PMID 26496610]; NOD2 (BioGRID) [PMID 27812135]; NOLC1 (BioGRID) [PMID 21264300, 31586073]; NONO (BioGRID) [PMID 31586073]; NOP2 (BioGRID) [PMID 31586073].
CHMP4B interacts with NOP56 (BioGRID) [PMID 31586073]; NPM1 (BioGRID) [PMID 31586073]; NSUN2 (BioGRID) [PMID 31586073]; NUBP2 (BioGRID) [PMID 31586073]; NUMA1 (BioGRID) [PMID 31586073]; NUP98 (IntAct/BioGRID) [PMID 26496610]; NVL (BioGRID) [PMID 31586073]; OAT (BioGRID) [PMID 31586073]; OFD1 (BioGRID) [PMID 31586073]; OSBPL8 (BioGRID) [PMID 31586073]; OSBPL9 (IntAct/BioGRID) [PMID 26496610]; PABPC1 (BioGRID) [PMID 31586073]; PABPC3 (BioGRID) [PMID 31586073]; PACSIN3 (BioGRID) [PMID 31586073]; PAICS (BioGRID) [PMID 31586073]; PALM2AKAP2 (BioGRID) [PMID 31586073]; PALS2 (BioGRID) [PMID 31586073]; PAPSS2 (BioGRID) [PMID 31586073]; PARK7 (BioGRID) [PMID 31586073]; PCBP1 (BioGRID) [PMID 31586073]; PCBP2 (BioGRID) [PMID 31586073]; PCBP3 (BioGRID) [PMID 31586073]; PCGF1 (BioGRID) [PMID 26687479]; PCM1 (BioGRID) [PMID 35384245]; PCMT1 (BioGRID) [PMID 31586073].
CHMP4B interacts with PDCD6 (BioGRID) [PMID 31586073]; PDCD6IP (BIND/IntAct/DIP/BioGRID/HPRD) [PMID 12860994, 14505570, 14678797, 17174262, 18434552, 18511562 and 7 more]; PDHB (BioGRID) [PMID 31586073]; PDXK (BioGRID) [PMID 31586073]; PDZD2 (BioGRID) [PMID 31586073]; PEF1 (BioGRID) [PMID 31586073]; PGAM5 (BioGRID) [PMID 31586073]; PHB2 (BioGRID) [PMID 31586073]; PHGDH (IntAct/BioGRID) [PMID 28877994, 31586073]; PHKA2 (BioGRID) [PMID 31586073]; PIAS2 (IntAct/BioGRID/HPRD) [PMID 16730941]; PKP2 (BioGRID) [PMID 31586073]; PKP3 (BioGRID) [PMID 31586073]; PLEC (BioGRID) [PMID 31586073]; PLEKHA7 (IntAct) [PMID 28877994]; PLEKHG3 (BioGRID) [PMID 31586073]; PLIN3 (IntAct/BioGRID) [PMID 32296183]; PLOD1 (BioGRID) [PMID 31586073]; PLS3 (BioGRID) [PMID 31586073]; PMFBP1 (BioGRID) [PMID 31586073]; PNN (BioGRID) [PMID 31586073]; POLI (BioGRID) [PMID 31586073]; POTEE (BioGRID) [PMID 31586073]; POTEKP (BioGRID) [PMID 31586073]; PPIB (BioGRID) [PMID 31586073].
CHMP4B interacts with PPP1CC (BioGRID) [PMID 31586073]; PPP1R12A (BioGRID) [PMID 31586073]; PPP1R18 (BioGRID) [PMID 31586073]; PPP1R9A (BioGRID) [PMID 31586073]; PPP1R9B (BioGRID) [PMID 31586073]; PPP3CA (BioGRID) [PMID 31586073]; PRDX4 (BioGRID) [PMID 31586073]; PRKAR1A (IntAct) [PMID 20195357]; PRKAR2A (BioGRID) [PMID 31586073]; PRKCZ (BioGRID) [PMID 35831314]; PRKDC (BioGRID) [PMID 31586073]; PRPF38A (BioGRID) [PMID 31586073]; PRPF6 (BioGRID) [PMID 31586073]; PRPF8 (BioGRID) [PMID 31586073]; PRPH (BioGRID) [PMID 31586073]; PRSS23 (BioGRID) [PMID 31586073]; PRSS56 (BioGRID) [PMID 31586073]; PSMD2 (BioGRID) [PMID 31586073]; PTCD2 (BioGRID) [PMID 31586073]; PTCHD3 (BioGRID) [PMID 31586073]; PTPN23 (IntAct/DIP/BioGRID) [PMID 17174262, 18434552, 26866605, 34761192]; PUF60 (BioGRID) [PMID 31586073]; PWP2 (BioGRID) [PMID 31586073]; RAB11B (BioGRID) [PMID 31586073]; RAB1B (BioGRID) [PMID 31586073].
CHMP4B interacts with RAB21 (BioGRID) [PMID 31586073]; RAB2A (BioGRID) [PMID 31586073]; RAB3D (BioGRID) [PMID 31586073]; RAB5C (IntAct/BioGRID) [PMID 26496610]; RAB7A (IntAct/BioGRID) [PMID 26496610, 31586073]; RACGAP1 (BioGRID) [PMID 31586073]; RAF1 (BioGRID) [PMID 36244648]; RAI14 (BioGRID) [PMID 31586073]; RAP2B (BioGRID) [PMID 31586073]; RARA (BioGRID) [PMID 31586073]; RBBP4 (BioGRID) [PMID 31586073]; RBM14 (BioGRID) [PMID 31586073]; RBM23 (BioGRID) [PMID 31586073]; RBMX2 (BioGRID) [PMID 31586073]; RBMXL1 (BioGRID) [PMID 31586073]; RBPJ (BioGRID) [PMID 36129980]; RCC2 (BioGRID) [PMID 31586073]; RDX (BioGRID) [PMID 31586073]; RET (IntAct/BioGRID) [PMID 35384245]; RFC3 (BioGRID) [PMID 31586073]; RFC4 (BioGRID) [PMID 31586073]; RIGI (BioGRID) [PMID 32513696]; RNF123 (BioGRID) [PMID 31586073]; RNF170 (IntAct/BioGRID) [PMID 26496610]; ROGDI (BioGRID) [PMID 31586073].
CHMP4B interacts with RPA3 (BioGRID) [PMID 31586073]; RPL10A (BioGRID) [PMID 31586073]; RPL10L (BioGRID) [PMID 31586073]; RPL11 (BioGRID) [PMID 31586073]; RPL12 (BioGRID) [PMID 31586073]; RPL13 (BioGRID) [PMID 31586073]; RPL14 (BioGRID) [PMID 31586073]; RPL15 (BioGRID) [PMID 31586073]; RPL17 (BioGRID) [PMID 31586073]; RPL18 (BioGRID) [PMID 31586073]; RPL18A (BioGRID) [PMID 31586073]; RPL19 (BioGRID) [PMID 31586073]; RPL22 (BioGRID) [PMID 31586073]; RPL23 (BioGRID) [PMID 31586073]; RPL23A (BioGRID) [PMID 31586073]; RPL24 (BioGRID) [PMID 31586073]; RPL26 (BioGRID) [PMID 31586073]; RPL27 (BioGRID) [PMID 31586073]; RPL27A (BioGRID) [PMID 31586073]; RPL29 (BioGRID) [PMID 31586073]; RPL3 (BioGRID) [PMID 31586073]; RPL31 (BioGRID) [PMID 31586073]; RPL35 (BioGRID) [PMID 31586073]; RPL36 (BioGRID) [PMID 31586073]; RPL38 (BioGRID) [PMID 31586073].
CHMP4B interacts with RPL4 (BioGRID) [PMID 31586073]; RPL5 (BioGRID) [PMID 31586073]; RPL6 (IntAct/BioGRID) [PMID 26496610, 31586073]; RPL7 (BioGRID) [PMID 31586073]; RPL7A (BioGRID) [PMID 31586073]; RPL8 (BioGRID) [PMID 31586073]; RPLP0 (BioGRID) [PMID 31586073]; RPLP0P6 (BioGRID) [PMID 22939629, 31586073]; RPLP1 (BioGRID) [PMID 31586073]; RPLP2 (BioGRID) [PMID 31586073]; RPN1 (IntAct) [PMID 28877994]; RPRD1B (IntAct) [PMID 28877994]; RPS10 (BioGRID) [PMID 31586073]; RPS11 (BioGRID) [PMID 31586073]; RPS12 (BioGRID) [PMID 31586073]; RPS13 (BioGRID) [PMID 31586073]; RPS14 (BioGRID) [PMID 31586073]; RPS15 (BioGRID) [PMID 31586073]; RPS16 (BioGRID) [PMID 31586073]; RPS17 (BioGRID) [PMID 31586073]; RPS18 (BioGRID) [PMID 31586073]; RPS19 (BioGRID) [PMID 31586073]; RPS2 (BioGRID) [PMID 31586073]; RPS23 (BioGRID) [PMID 31586073]; RPS24 (BioGRID) [PMID 31586073].
CHMP4B interacts with RPS29 (BioGRID) [PMID 31586073]; RPS3 (BioGRID) [PMID 31586073]; RPS3A (BioGRID) [PMID 31586073]; RPS4X (BioGRID) [PMID 31586073]; RPS4Y1 (BioGRID) [PMID 31586073]; RPS4Y2 (BioGRID) [PMID 31586073]; RPS6 (BioGRID) [PMID 31586073]; RPS7 (BioGRID) [PMID 31586073]; RPS8 (BioGRID) [PMID 31586073]; RPS9 (BioGRID) [PMID 31586073]; RPSA (IntAct/BioGRID) [PMID 28877994, 31586073]; RRBP1 (IntAct) [PMID 28877994]; RRP8 (BioGRID) [PMID 31586073]; RRP9 (BioGRID) [PMID 31586073]; RSL1D1 (BioGRID) [PMID 31586073]; RSPRY1 (IntAct) [PMID 28877994]; RUVBL2 (BioGRID) [PMID 31586073]; S100A10 (BioGRID) [PMID 31586073]; SAFB (IntAct) [PMID 28877994]; SAFB2 (BioGRID) [PMID 31586073]; SAMM50 (BioGRID) [PMID 31586073]; SAP18 (BioGRID) [PMID 31586073]; SAP30BP (BioGRID) [PMID 31586073]; SARAF (IntAct/BioGRID) [PMID 26496610]; SCRIB (BioGRID) [PMID 31586073].
CHMP4B interacts with SDC2 (BioGRID) [PMID 31586073]; SDC4 (IntAct) [PMID 28877994]; SDHA (BioGRID) [PMID 31586073]; SEC13 (IntAct) [PMID 28877994]; SEC23A (IntAct) [PMID 28877994]; SEC23B (IntAct) [PMID 28877994]; SEC24C (IntAct) [PMID 28877994]; SEH1L (IntAct) [PMID 28877994]; SEMA6A (BioGRID) [PMID 31586073]; SEMA7A (IntAct) [PMID 28877994]; SEPHS1 (IntAct) [PMID 28877994]; SEPTIN2 (IntAct) [PMID 28877994]; SEPTIN7 (IntAct) [PMID 28877994]; SERBP1 (BioGRID) [PMID 31586073]; SERINC3 (BioGRID) [PMID 31586073]; SERPINH1 (IntAct) [PMID 28877994]; SET (IntAct) [PMID 28877994]; SETD1A (IntAct) [PMID 28877994]; SF1 (IntAct) [PMID 28877994]; SF3B1 (BioGRID) [PMID 31586073]; SF3B3 (BioGRID) [PMID 31586073]; SFPQ (IntAct/BioGRID) [PMID 28877994, 31586073]; SGF29 (IntAct) [PMID 28877994]; SGTA (IntAct) [PMID 28877994]; SH3GL1 (IntAct) [PMID 28877994].
CHMP4B interacts with SH3KBP1 (IntAct/BioGRID) [PMID 25005938, 28877994]; SHC1 (BioGRID) [PMID 31586073]; SHCBP1 (BioGRID) [PMID 31586073]; SHKBP1 (IntAct) [PMID 28877994]; SIPA1L3 (IntAct) [PMID 28877994]; SKIC8 (BioGRID) [PMID 35831314]; SKP1 (BioGRID) [PMID 31586073]; SLBP (IntAct) [PMID 28877994]; SLC16A8 (BioGRID) [PMID 31586073]; SLC25A1 (BioGRID) [PMID 31586073]; SLC25A13 (BioGRID) [PMID 31586073]; SLC25A24 (IntAct/BioGRID) [PMID 26496610]; SLC25A6 (BioGRID) [PMID 31586073]; SLC2A12 (BioGRID) [PMID 31586073]; SLC38A2 (IntAct/BioGRID) [PMID 26496610]; SLC4A7 (BioGRID) [PMID 31586073]; SMARCE1 (BioGRID) [PMID 31586073]; SMC3 (IntAct/BioGRID) [PMID 26496610]; SMN1 (IntAct/BioGRID) [PMID 28877994, 31586073]; SMN2 (IntAct/BioGRID) [PMID 28877994, 31586073]; SMTN (IntAct) [PMID 28877994]; SNCA (BioGRID) [PMID 36634849]; SNRNP200 (BioGRID) [PMID 31586073]; SNRNP70 (IntAct) [PMID 28877994]; SNRPB (BioGRID) [PMID 31586073].
CHMP4B interacts with SNRPE (BioGRID) [PMID 31586073]; SNU13 (BioGRID) [PMID 31586073]; SNW1 (IntAct) [PMID 28877994]; SNX9 (IntAct) [PMID 28877994]; SOAT1 (IntAct/BioGRID) [PMID 29128334]; SON (BioGRID) [PMID 31586073]; SORBS1 (IntAct) [PMID 28877994]; SORBS2 (IntAct/BioGRID) [PMID 28877994, 31586073]; SOX2 (IntAct/BioGRID) [PMID 35140242]; SPAST (IntAct/BioGRID) [PMID 26496610]; SPATA32 (BioGRID) [PMID 31586073]; SPECC1 (BioGRID) [PMID 31586073]; SPECC1L (BioGRID) [PMID 31586073]; SPINT1 (IntAct) [PMID 28877994]; SPTAN1 (IntAct/BioGRID) [PMID 28877994, 31586073]; SPTB (BioGRID) [PMID 31586073]; SPTBN1 (IntAct/BioGRID) [PMID 28877994, 31586073]; SPTBN2 (BioGRID) [PMID 31586073]; SPTBN4 (BioGRID) [PMID 31586073]; SQSTM1 (IntAct/BioGRID) [PMID 28877994, 31586073]; SRC (IntAct) [PMID 28877994]; SRP14 (BioGRID) [PMID 31586073]; SRPRA (BioGRID) [PMID 31586073]; SRRM1 (BioGRID) [PMID 31586073]; SRRM2 (IntAct/BioGRID) [PMID 28877994, 31586073].
CHMP4B interacts with SRRT (IntAct) [PMID 28877994]; SRSF1 (BioGRID) [PMID 31586073]; SRSF10 (BioGRID) [PMID 31586073]; SRSF3 (BioGRID) [PMID 31586073]; SRSF5 (BioGRID) [PMID 31586073]; SRSF7 (BioGRID) [PMID 31586073]; SSR1 (IntAct) [PMID 28877994]; STAG3 (BioGRID) [PMID 31586073]; STAMBP (IntAct/BioGRID/HPRD) [PMID 16730941, 17711858]; STAT3 (BioGRID) [PMID 31586073]; STAU1 (BioGRID) [PMID 36232890]; STOM (BioGRID) [PMID 31586073]; STOML2 (IntAct) [PMID 28877994]; STON2 (IntAct) [PMID 28877994]; STRBP (BioGRID) [PMID 31586073]; SUCLG1 (BioGRID) [PMID 31586073]; SUPT16H (BioGRID) [PMID 31586073]; SVIL (BioGRID) [PMID 31586073]; SYNCRIP (BioGRID) [PMID 31586073]; TAF1 (IntAct/BioGRID) [PMID 26496610]; TAF2 (BioGRID) [PMID 31586073]; TAF8 (BioGRID) [PMID 31586073]; TARBP1 (IntAct/BioGRID) [PMID 26496610]; TBC1D23 (BioGRID) [PMID 35831314]; TBCK (IntAct/BioGRID) [PMID 32707033].
CHMP4B interacts with TBL3 (BioGRID) [PMID 31586073]; TBX5 (BioGRID) [PMID 35182466]; TCOF1 (BioGRID) [PMID 31586073]; TFG (IntAct/BioGRID) [PMID 26496610]; TFIP11 (BioGRID) [PMID 31586073]; THRAP3 (BioGRID) [PMID 31586073]; TIPARP (BioGRID) [PMID 35439318]; TJP1 (BioGRID) [PMID 31586073]; TJP2 (BioGRID) [PMID 31586073]; TLN2 (IntAct/BioGRID) [PMID 26496610]; TLX1 (IntAct/BioGRID) [PMID 35140242]; TM9SF1 (BioGRID) [PMID 26496610]; TMA7 (BioGRID) [PMID 31586073]; TMEM33 (BioGRID) [PMID 31586073]; TMEM63B (IntAct/BioGRID) [PMID 26496610]; TMOD3 (BioGRID) [PMID 31586073]; TMPO (BioGRID) [PMID 31586073]; TNIP1 (BioGRID) [PMID 36898370]; TNIP2 (BioGRID) [PMID 27609421]; TOP1 (BioGRID) [PMID 31586073]; TOP2A (BioGRID) [PMID 31586073]; TP53 (BioGRID) [PMID 25144556]; TPBG (BioGRID) [PMID 31586073]; TRA2A (BioGRID) [PMID 31586073]; TRAP1 (BioGRID) [PMID 31586073].
CHMP4B interacts with TRIM27 (BioGRID) [PMID 31586073]; TRIM32 (BioGRID) [PMID 31586073]; TRIM4 (BioGRID) [PMID 31586073]; TRIM67 (BioGRID) [PMID 36215168]; TSG101 (IntAct/BioGRID) [PMID 26496610]; TSHR (BioGRID) [PMID 31586073]; TTC7A (IntAct/BioGRID) [PMID 26496610]; TUFM (BioGRID) [PMID 31586073]; TWF1 (BioGRID) [PMID 31586073]; TXK (BioGRID) [PMID 31586073]; TXNL1 (BioGRID) [PMID 35831314]; U2AF2 (BioGRID) [PMID 31586073]; UBA2 (BioGRID) [PMID 31586073]; UBAC1 (BioGRID) [PMID 31586073]; UBC (IntAct) [PMID 26496610]; UBE2I (IntAct/BioGRID/HPRD) [PMID 16189514, 16730941, 32296183]; UBR5 (BioGRID) [PMID 31586073]; UBTF (BioGRID) [PMID 31586073]; UGCG (IntAct/BioGRID) [PMID 26496610]; UGGT1 (BioGRID) [PMID 35831314]; UPF1 (BioGRID) [PMID 31586073]; URB1 (BioGRID) [PMID 31586073]; USP54 (IntAct) [PMID 19302785]; USP8 (IntAct) [PMID 19302785]; USP9X (BioGRID) [PMID 31586073].
CHMP4B interacts with UTP15 (BioGRID) [PMID 31586073]; UTP4 (BioGRID) [PMID 31586073]; VCAM1 (IntAct/BioGRID) [PMID 19738201, 22623428]; VCP (IntAct/BioGRID) [PMID 26496610]; VDAC1 (IntAct/BioGRID) [PMID 29128334]; VIM (BioGRID) [PMID 31586073]; VPS26A (BioGRID) [PMID 35831314]; VPS26B (BioGRID) [PMID 35831314]; VPS35 (BioGRID) [PMID 35831314]; VPS4A (BIND/IntAct/BioGRID/HPRD) [PMID 12860994, 14505570, 16730941]; VPS9D1 (IntAct/BioGRID) [PMID 26496610]; VTA1 (BioGRID) [PMID 33961781]; VTN (BioGRID) [PMID 31586073]; WBP2 (BioGRID) [PMID 31586073]; WDR1 (BioGRID) [PMID 31586073]; WDR3 (BioGRID) [PMID 31586073]; WDR36 (BioGRID) [PMID 31586073]; XRCC6 (BioGRID) [PMID 31586073]; YWHAB (BioGRID) [PMID 31586073]; YWHAQ (BioGRID) [PMID 31586073]; ZBP1 (BioGRID) [PMID 31586073]; ZC3H18 (BioGRID) [PMID 31586073]; ZC3HAV1 (BioGRID) [PMID 31586073]; ZCCHC17 (BioGRID) [PMID 31586073]; ZMYM1 (IntAct/BioGRID) [PMID 26496610].
CHMP4B interacts with ZNF281 (IntAct/BioGRID) [PMID 26496610]; ZNF747 (BioGRID) [PMID 31586073]; ZRANB1 (BioGRID) [PMID 35944360].
CHMP4B is in a complex with CHMP1A (IntAct/CORUM) [PMID 14519844, 14681455, 24034610, 24456136, 25150593, 26775243]; CHMP1B (IntAct/CORUM) [PMID 14519844, 14681455, 24034610, 24456136, 25150593, 26775243]; CHMP2A (IntAct/CORUM) [PMID 14519844, 14681455, 24034610, 24456136, 25150593, 26775243]; CHMP2B (IntAct/CORUM) [PMID 14519844, 14681455, 24034610, 24456136, 25150593, 26775243]; CHMP3 (IntAct/CORUM) [PMID 14519844, 14681455, 24034610, 24456136, 25150593, 26775243]; CHMP4A (IntAct/CORUM) [PMID 14519844, 14681455, 24034610, 24456136, 25150593, 26775243]; CHMP4C (IntAct/CORUM) [PMID 14519844, 14681455, 24034610, 24456136, 25150593, 26775243]; CHMP5 (IntAct/CORUM) [PMID 14519844, 14681455, 24034610, 24456136, 25150593, 26775243]; CHMP6 (IntAct/CORUM) [PMID 14519844, 14681455, 24034610, 24456136, 25150593, 26775243]; CHMP7 (IntAct) [PMID 14681455, 24034610, 24456136, 25150593, 26775243].